GO term: cellular response to mercury ion
Species: Mus musculus
Database: Gene Ontology annotations
Description: Any process that results in a change in state or activity of a cell (in terms of movement, secretion, enzyme production, gene expression, etc.) as a result of a mercury ion stimulus.
Identifier: GO:0071288
Synonyms: cellular response to mercuric ion; cellular response to mercury
Parent terms: is a response to mercury ion; is a cellular response to metal ion
Aspect: biological process
Evidence codes: IDA direct assay; IEA electronic annotation; ISO sequence orthology; ISS sequence or structural similarity

Genes annotated directly (4):
- Aqp1 (aquaporin 1): involved in, ISS; IEA; ISO
- Aqp2 (aquaporin 2): involved in, IEA; ISO
- Fn1 (fibronectin 1): involved in, ISO
- Slc1a1 (solute carrier family 1 (neuronal/epithelial high affinity glutamate transporter, system Xag), member 1): acts upstream of or within, IDA PMID:15635608
